# amphetamine abuse

Organism: Rattus norvegicus
Source: Alliance of Genome Resources disease annotations
Evidence codes: IEA electronic annotation; IEP expression pattern; IMP mutant phenotype

A substance abuse that involves the recurring use of amphetamines despite negative consequences.

Associated genes (37):
- Akt1 (AKT serine/threonine kinase 1): implicated via orthology, IEA based on AKT1 (Hsa)
- Bdnf (brain-derived neurotrophic factor): marker, IEP PMID:24407463; IEP PMID:33961872; IEP PMID:37904065; 1 more
- Cartpt (CART prepropeptide): marker, IEP PMID:28827541
- Cat (catalase): marker, IEP PMID:24445072
- Cd4 (Cd4 molecule): marker, IEP PMID:25678251
- Cd8a (CD8 subunit alpha): marker, IEP PMID:25678251
- Cfh (complement factor H): marker, IEP PMID:22871478 | marker via orthology, IEA based on CFH (Hsa)
- Comt (catechol-O-methyltransferase): implicated via orthology, IEA based on COMT (Hsa)
- Creb1 (cAMP responsive element binding protein 1): marker, IEP PMID:31900897; IEP PMID:33961872
- Fos (Fos proto-oncogene, AP-1 transcription factor subunit): marker, IEP PMID:18834549
- Fosb (FosB proto-oncogene, AP-1 transcription factor subunit): marker, IEP PMID:27672362; IEP PMID:31373119
- Gabbr1 (gamma-aminobutyric acid type B receptor subunit 1): implicated via orthology, IEA based on GABBR1 (Hsa)
- Gabrg2 (gamma-aminobutyric acid type A receptor subunit gamma 2): implicated via orthology, IEA based on GABRG2 (Hsa)
- Gad1 (glutamate decarboxylase 1): implicated via orthology, IEA based on GAD1 (Hsa)
- Gad2 (glutamate decarboxylase 2): implicated via orthology, IEA based on GAD2 (Hsa)
- Gdnf (glial cell derived neurotrophic factor): marker, IEP PMID:37904065
- Gria1 (glutamate ionotropic receptor AMPA type subunit 1): marker, IEP PMID:37778205
- Gria2 (glutamate ionotropic receptor AMPA type subunit 2): implicated, IMP PMID:16311338
- Grm5 (glutamate metabotropic receptor 5): implicated, IMP PMID:18991866
- Hdac8 (histone deacetylase 8): marker, IEP PMID:25452209
- Il6 (interleukin 6): marker, IEP PMID:31282647
- Map3k15 (mitogen-activated protein kinase kinase kinase 15): implicated via orthology, IEA based on nsy-1 (Cel)
- Map3k5 (mitogen-activated protein kinase kinase kinase 5): implicated via orthology, IEA based on nsy-1 (Cel)
- Map3k6 (mitogen-activated protein kinase kinase kinase 6): implicated via orthology, IEA based on nsy-1 (Cel)
- Mb (myoglobin): marker via orthology, IEA based on MB (Hsa)
- Npy1r (neuropeptide Y receptor Y1): implicated via orthology, IEA based on NPY1R (Hsa)
- Ntrk2 (neurotrophic receptor tyrosine kinase 2): marker, IEP PMID:33961872; IEP PMID:37904065; IEP PMID:31693929
- Oxt (oxytocin/neurophysin I prepropeptide): marker, IEP PMID:28827541
- Pdyn (prodynorphin): marker, IEP PMID:12523490; IEP PMID:16289352; IEP PMID:27989838 | implicated via orthology, IEA based on PDYN (Hsa)
- Prkaca (protein kinase cAMP-activated catalytic subunit alpha): marker, IEP PMID:31900897
- Slc18a1 (solute carrier family 18 member A1): implicated via orthology, IEA based on cat-1 (Cel)
- Slc18a2 (solute carrier family 18 member A2): implicated via orthology, IEA based on cat-1 (Cel)
- Slc6a2 (solute carrier family 6 member 2): implicated via orthology, IEA based on dat-1 (Cel)
- Slc6a3 (solute carrier family 6 member 3): implicated via orthology, IEA based on dat-1 (Cel)
- Snca (synuclein alpha): implicated, IMP PMID:20551914
- Th (tyrosine hydroxylase): implicated via orthology, IEA based on cat-2 (Cel)
- Trpa1 (transient receptor potential cation channel, subfamily A, member 1): implicated, IMP PMID:38644533

Identifier: DOID:670
Synonyms: amphetamine-related disorder; amphetamine-related disorders; amphetamine use disorder
Parent terms: is a substance abuse
